Set: GRID1 IDG ionchannel ARCHS4 coexpression
Species: Homo sapiens
Database: Enrichr library ARCHS4 IDG Coexp
Set type: genes whose expression correlates most with the named gene across public RNA-seq samples
Resource: http://amp.pharm.mssm.edu/archs4

Genes (299):
SPTBN4 SCN3A CORO2B PLEKHB1 CHST1 DIRAS1 GRM3 SLC8A2 PSD GPRC5B SLC6A17 PPP1R13B LGI3 DOCK3 ARHGDIG PCDHGC5 MAPRE3 VXN MAPK8IP1 NPHP3 ADCY1 RP11-651P23.2 ABAT RAP1GAP MMP23B
CTNND2 ADGRB1 CHN1 TMOD2 SLC22A17 RAB3A TMEM151B EBF4 DLGAP3 NAPB SCN2B SV2B STXBP1 PRKAR1B MBP KIF3C CADM3 TAFA5 NDRG2 KIF21A MAPK8IP2 CHRM1 NTRK3 REC8 SCAMP5
KCNJ9 ZNF365 VSNL1 CACNG3 SEPTIN5 METRN HPCA GPR162 SLC12A5 ASPNAT DPRXP3 SCD5 PITPNM3 APBA2 B3GAT1 SAMD10 LMTK3 ST8SIA5 CAMK2B TNR KCNA1 MAG SCN8A SEMA5B OPCML
TRIM9 ATP2B3 SULT4A1 MTURN MED31 DAAM2 FKBP4P1 AGAP1 REEP2 KIF1A DLG4 GPR37L1 IQSEC3 STMN3 LONRF2 CASKIN1 AC004754.3 SPARCL1 CLIP2 CPLX2 MOBP NCAM1 MMD2 CA11 MCF2L
RAPGEF4 RPH3A CADM4 ARNT2 SYN1 UNC13A TPPP CLEC2A ARHGEF4 CAMK2A GRIN1 PSD3 RP11-404K5.1 JPH4 SLC17A7 RAPGEF5 KIF5A SRCIN1 BAALC TSPAN7 PDZD4 MOG NPTXR SEPTIN8 GDI1
CADM2 PALM DLGAP1 NAP1L5 BRSK1 AGPAT4 NYAP1 FAM219A RP5-1187M17.10 FGF1 BRSK2 MAPT TPM4P1 SYNGR1 HS6ST1 CHD9 NCS1 APBA1 PIANP CPLX1 TMEM278 ATP6V0E2 ANKDD1A KIF1B PNMA3
CALY AC073072.1 CAMSAP2 AK5 CNTNAP1 PORCN ENO2 ADGRL1 PPP2R2C KNDC1 NMNAT2 SEPTIN4 SNCB ATP1B2 DNM1 PNMA8B SNAP91 HPCAL4 NRGN CDK5R2 GABRG1 ADGRB2 RAB6B SYP LYNX1
UNGP1 TMEM130 SLC6A7 PHF24 FAM163B SEPTIN3 CNDP1 OLIG2 COL20A1 SLC36A2 KCNQ2 OLIG1 SOX8 ZDHHC22 SCN2A SHC3 ASTN1 SMIM10L2A ADAM11 CLIP3 CABP1 PAQR6 PNMA2 RIMS3 GAS7
STX1B RIMS4 PPEF1 CLSTN1 ATP1A3 TMEM151A APBB1 TMEM59L ATP13A2 IDS SLC1A2 APLP1 GFAP MAP1A ADCYAP1R1 CALM3 JPH3 CNP SV2A PRRT2 DDN THRA CEND1 ABCA2 NDRG4
ATP1A2 TTBK1 APC2 RP11-174N3.4 GNG7 CERS1 NRXN2 PACSIN1 FMNL2 NSG2 ETNPPL HCN2 NCDN RACK1 DTNA KCNH3 MGAT5B RP11-157G21.2 KCNJ4 DCLK1 UNC5A ATP2B2 VAMP2 RBFOX1 NFASC
SYT11 ENO1P2 ADAM22 FAIM2 SYT1 OLFM1 AGAP2 SYN2 KCNT1 BRD4 LRP4 PCDHA4 FBXO44 PHYHIP HAPLN2 ADORA1 HSPA12A NGEF DIRAS2 PCDHGC3 DCLK2 CDH20 MTSS2 SHANK1 GABBR1
FAM131B CNTNAP4 GDF1 BSN KIAA0513 CSPG5 PSD2 SLC25A18 SNPH ANK2 RUNDC3A DNAJC6 SNAP25 KCNJ10 GNAO1 PTGDS TUBB4A ATP9A CHD5 MAPK4 SLC25A23 FAM168A KCNA2 ARHGEF25
